Organism: Homo sapiens
Source: Enrichr library HuBMAP ASCTplusB augmented 2022
Set type: marker genes of a cell type
Resource: https://hubmapconsortium.github.io/ccf-asct-reporter/

Genes (103):
- RP11-271K11.1
- RP11-287F9.1
- RP11-282M24.1
- RP11-274E7.2
- RP11-290D2.5
- RP11-293A21.2
- RP11-292K15.2
- RP11-289A15.1
- RP11-272L13.2
- RP11-291C6.1
- RP11-281H11.2
- RP11-285M22.2
- RP11-272P10.3
- RP11-294C11.11
- RP11-274B21.13
- RP11-290L7.5
- RP11-292B8.2
- RP11-286N22.8
- RP11-292I17.1
- RP11-272G22.3
- RP11-290L1.7
- RP11-294C11.10
- RP11-28P17.3
- RP11-281O15.7
- RP11-270L13.1
- RP11-285A15.1
- RP11-274E7.1
- RP11-287D1.3
- RP11-274B21.3
- RP11-284B18.3
- RP11-272L13.4
- RP11-281O15.5
- RP11-291L22.9
- RP11-284H12.1
- RP11-293B7.1
- RP11-290L1.6
- RP11-272G22.1
- RP11-291L19.1
- RP11-290P14.2
- CD36 (CD36 molecule (CD36 blood group))
- RP11-281O15.2
- RP11-293D9.2
- RP11-288G3.3
- RP11-281P11.1
- RP11-293B20.2
- RP11-292K15.1
- RP11-288C17.3
- RP11-284L19.1
- RP11-274B18.3
- RP11-290L1.4
- RP11-290L7.3
- RP11-289I10.3
- RP11-293F5.8
- RP11-287J9.1
- RP11-286H14.4
- RP11-288D15.1
- RP11-272G22.2
- RP11-288C17.1
- RP11-286B5.1
- RP11-288G3.4
- RP11-289I10.2
- PECAM1 (platelet and endothelial cell adhesion molecule 1)
- RP11-286H14.2
- RP11-274B21.5
- RP11-274J15.2
- RP11-271C24.3
- RP11-273P3.1
- RP11-289E15.1
- RP11-281B1.2
- RP11-294C11.1
- RP11-28O3.1
- RP11-274B21.4
- RP11-286H14.1
- RP11-293I14.2
- RP11-290I21.2
- RP11-274B21.1
- RP11-291O7.1
- RP11-293K19.1
- RP11-271K11.6
- RP11-271K11.5
- RP11-272J7.6
- RP11-291H24.1
- RP11-270C12.3
- RP11-274B21.2
- RP11-274E6.1
- RP11-270M14.1
- RP11-293G6__B.8
- RP11-288H12.3
- RP11-28B23.1
- RP11-283C24.2
- RP11-272M24.2
- RP11-270B14.1
- CD34 (CD34 molecule)
- RP11-274B21.12
- RP11-294C11.3
- RP11-290O12.1
- RP11-282M16.1
- RP11-290H9.2
- RP11-281J9.1
- RP11-270F18.2
- RP11-289K10.1
- RP11-288E14.2
- RP11-288K12.1

Set: Vein Endothelial cell - Large Intestine
